Structure: ABprappaa
Species: Caenorhabditis elegans
Database: WormBase anatomy annotations
Description: embryonic cell
Identifier: WBbt:0006350
Parent terms: is a embryonic cell

Genes expressed here (5):
- egl-18 (Putative transcription factor egl-18): WBPaper00004833
- elt-6 (Transcription factor elt-6): WBPaper00040986; WBPaper00004833
- hcp-3 (Histone H3-like centromeric protein hcp-3): uncertain, WBPaper00005281
- hlh-2 (Helix-loop-helix protein hlh-2): WBPaper00002826
- ten-1 (EGF-like domain-containing protein;Teneurin-1;Tox-GHH domain-containing protein): WBPaper00025239

Genes expressed here: WBPaper00040986 (31):
C25D7.10, cdc-5L, ceh-21, ceh-41, ceh-43, dhhc-10, die-1, dpl-1, eef-1A.1, egl-27, elt-1, eor-1, lin-26, lin-39, lir-2, moe-3, myrf-2, nfyb-1, nhr-171, nhr-25, nob-1, pax-3, pbrm-1, pgp-3, pha-4,
R144.3, rbm-26, saeg-2, sma-9, sup-37, T22C8.3
